Organism: Danio rerio
Source: FishEnrichr library GO Biological Process 2018
Set type: genes annotated to a Gene Ontology biological process

Genes (11):
vegfbb vegfab vegfc cxcl12b cxcl12a vegfaa vegfba cxcr4b pgfb tdgf1 vegfd

Gene set: positive regulation of positive chemotaxis (GO:0050927)
